# otic sensory epithelium

Organism: Danio rerio
Source: Alliance of Genome Resources curated wild-type expression
Aspect: zebrafish anatomy

Is an otic epithelium that is a neuroepithelium which is pseudostratified and senses sound.

Genes expressed here (18):
- anxa5a (annexin A5a): (Larval:Protruding-mouth, RNA in situ) PMID:26494580
- atoh1b (atonal bHLH transcription factor 1b): (Segmentation:10-13 somites, RNA in situ) PMID:23571216
- baiap2l2b (BAR/IMD domain containing adaptor protein 2 like 2b): (Larval:Protruding-mouth, RNA in situ) PMID:26494580
- bmp4 (bone morphogenetic protein 4): (Hatching:Long-pec, RNA in situ) PMID:27747403
- cd164l2 (CD164 molecule like 2): (Larval:Protruding-mouth, RNA in situ) PMID:26494580
- cd37 (CD37 molecule): (Larval:Protruding-mouth, RNA in situ) PMID:26494580
- chrna9a (cholinergic receptor, nicotinic, alpha 9a): (Larval:Protruding-mouth, RNA in situ) PMID:26494580
- dnajc5b (DnaJ heat shock protein family (Hsp40) member C5 beta): (Larval:Protruding-mouth, RNA in situ) PMID:26494580
- gpx2 (glutathione peroxidase 2): (Larval:Protruding-mouth, RNA in situ) PMID:26494580
- hcn5 (hyperpolarization activated cyclic nucleotide-gated potassium channel 5): (Larval:Protruding-mouth, RNA in situ) PMID:26494580
- kars1 (lysyl-tRNA synthetase 1): (Hatching:Long-pec, RNA in situ) PMID:34172899
- kifl (kinesin family-like): (Larval:Protruding-mouth, RNA in situ) PMID:26494580
- myo15ab (myosin XVAb): (Larval:Protruding-mouth, RNA in situ) PMID:26494580
- myo1ha (myosin IHa): (Larval:Protruding-mouth, RNA in situ) PMID:26494580
- otofb (otoferlin b): (Larval:Protruding-mouth, RNA in situ) PMID:26494580
- stard15 (StAR-related lipid transfer (START) domain containing 15): (Larval:Protruding-mouth, RNA in situ) PMID:26494580
- strc: (Larval:Protruding-mouth, RNA in situ) PMID:26494580
- tekt3 (tektin 3): (Larval:Protruding-mouth, RNA in situ) PMID:26494580

Further genes annotated to more specific terms (16):
- atoh1a (atonal bHLH transcription factor 1a)
- atp1b2b (ATPase Na+/K+ transporting subunit beta 2b)
- cobl (cordon-bleu WH2 repeat protein)
- dacha (dachshund a)
- dla (deltaA)
- dlb (deltaB)
- dld (deltaD)
- eya4 (EYA transcriptional coactivator and phosphatase 4)
- fat1a (FAT atypical cadherin 1a)
- igfbp3 (insulin like growth factor binding protein 3)
- jag2b (jagged canonical Notch ligand 2b)
- myo7aa (myosin VIIAa)
- ncs1a (neuronal calcium sensor 1a)
- otx1 (orthodenticle homeobox 1)
- pax2a (paired box 2a)
- sox2 (SRY-box transcription factor 2)

Identifier: ZFA:0007070
Parent terms: is a otic epithelium
Child terms with annotated genes: immature macula (17); immature anterior macula (13); immature posterior macula (8)
